Organism: Homo sapiens
Source: GenCC gene-disease validity submissions

Genes (1):
- PSEN2 (presenilin 2): limited (autosomal dominant, ClinGen) PMID:12468103 PMID:17186461

Disease: dilated cardiomyopathy 1V
Identifier: MONDO:0013373
